# Infralimbic area

Organism: Mus musculus (genes given as human orthologs)
Source: Harmonizome dataset Allen Brain Atlas Adult Mouse Brain Tissue Gene Expression Profiles
Set type: tissue
Association: gene-tissue associations by differential expression of gene across tissues
Measurement: gene expression by in situ hybridization

High expression (723):
CLEC4A, R3HDML, ADAMTS13, ZFP2, CDKN2A, TDRD6, RAPSN, TECRL, SLCO1A2, GEMIN6, COX7A1, LYZL1, RPL7L1, KIAA0040, POLR1H, PPP1R35, FIGLA, NUBPL, LOC100505767, FER1L5, SYNGR1, UXT, MCTP1, SIRPB1, PUM1,
SLC7A7, CST6, SCAMP5, SMPX, NUP210L, KCNG2, ENDOG, NHLRC3, NEIL2, KCNK4, SMCO2, VAMP5, NEUROG2, AIPL1, RORC, CCNYL1, AMBP, GPRC6A, TCEANC, SHMT2, SLC1A7, C8orf58, GDF5, ORMDL2, ASB12,
WDR27, MYOT, ENTPD8, NCCRP1, MOV10L1, OR51D1, PLPP5, LY9, RHOH, WDR25, MAMSTR, ALDOB, PPP3R2, NBEAL2, CXCL12, SH2D6, FBXO47, TBC1D12, ZBED5, DDR2, GPRC5A, DNMT3L, HIVEP1, NUDT15, SLC9B1,
HIGD1C, BST1, BAK1, PEMT, TMEM63C, XIRP1, GPAT3, PCDHA2, PTER, NEDD1, S100A4, CCDC185, IGSF21, NXPE4, ANKRD17, HELT, ATP6V0C, WDR45, CPSF4L, FBXO4, E4F1, HLA-A, PRDM1, MARCHF1, ELP4,
PM20D2, MYO3A, IMP4, FBXL7, ARL14, ETFBKMT, L3HYPDH, ERICH3, PNPLA5, LYZL4, GDPD4, IRAK1BP1, IL11RA, MMP21, DCST1, GATA1, SLC13A2, SEC61B, TNFSF13B, ADGRF1, SLC66A1, DSG1, IGBP1, KRT1, LRP4,
DUOX1, KLHL32, CXADR, GOLGA4, LRRC19, SCN3A, DOC2A, C4orf17, USP37, SLC12A1, MTMR6, DEDD, HOXB4, CORT, SMC4, TEX9, IL36A, IPO5, BMP2K, KCNH6, SRSF9, ARHGAP42, GHRL, CHMP6, ASTL,
RAB44, CACNA1S, SFRP4, PPP1R3B, SOX6, C1orf52, MEFV, SCP2D1, AMPD1, FAR1, CHSY3, TFPI2, HSPG2, CERS3, ZNF394, UBE2K, UGT2A1, RASL12, CSN3, TICAM1, TRMT10C, COX15, BARD1, GXYLT1, CHEK1,
OR10A2, CHRNG, SRD5A2, TRIM6, OR52L1, HPSE2, LDHC, TMPRSS15, FMO2, OR7C1, HOXD13, CDK13, GABPA, SPATA25, CRABP1, AP1M2, C18ORF21, GK, DNAJC19, ABCB11, TRMT1L, C9orf43, DLC1, P2RY14, ATL1,
NMNAT1, SEPHS1, PIN1, KLHDC3, KIF4A, CENPO, GJB4, AKAP7, STMN1, NLGN1, PIERCE1, WDR47, CMTM2, DMXL2, NHLH1, KANK1, GPR141, C1orf162, SUN3, PRSS12, PHF24, MAP4K1, ATP6V0D1, TRAPPC3L, LRCH4,
CCDC175, DNAJC13, COPZ1, ZNF786, RASAL1, OIP5, VGLL2, HOXD4, CTTNBP2NL, CREG2, A3GALT2, CHAC1, MRNIP, TAS2R31, TAS2R10, PRSS45P, CR2, BBS1, IKZF4, PCSK5, RANBP17, RAB8B, MADD, CFAP58, GK5,
MBIP, BDP1, GK2, TBC1D14, C1QTNF6, CFAP20DC, APOF, ACOT1, SLA, P3H2, TP53I13, KIAA1217, TRMT1, DNAL1, ST6GAL2, LANCL2, LIPT1, GADD45G, TNNC1, CIB4, HOXC9, TFR2, CLDN19, TMEM50A, SLC3A2,
TEKT3, SLC22A2, AQP8, TMEM74, CEACAM20, DYTN, OR52B2, TOMM40, SMAD9, C16orf78, CDKN3, PPP6C, VAC14, CRKL, SAMD12, RHOT2, MAP3K10, CRY1, LYPLAL1, GOLM2, TBC1D24, DNAJC5G, COG3, TBC1D5, IL1A,
BRPF3, ERI1, SNCA, TPRG1, TBX22, PTPN1, IQCK, FXYD4, PLD4, CFAP299, NDST3, CLDN7, CD177, KCNB2, FZD6, TESPA1, CCL1, ANKRD1, ASB10, TSHR, CASP16P, BMP3, ZNF365, GUF1, DOCK8,
EPHB6, STX7, FCN1, VPS4B, OXLD1, TMEM54, CDH13, CATSPERD, CERCAM, CSNK1A1, PLPP7, KLHL42, FAM162B, PCDHGB1, KRTAP15-1, PROM1, GALNT7, SLC38A5, SLC35F1, IFT54, YY1, GINS1, CSMD1, NAT8B, CSGALNACT1,
FCER1G, SAG, LINGO1, NAPEPLD, SFT2D1, BCORL1, CCN3, EXT2, ZMYM2, CD84, BACH2, NOL4, MATCAP1, DNM1, TFAP2E, IGSF1, ADD1, HIVEP3, VPS26B, THRA, DYNLL1, S100A6, OMP, DUSP23, EPCAM,
DCUN1D3, ABR, ARHGAP25, ANKEF1, DPYS, OR4K5, AHDC1, B3GNT3, TMEM126A, DXO, DPP4, OR1L6, EDN2, KIFBP, FOSB, EEF1A1, AP3M2, GRB2, GLT8D2, KNTC1, RAB33A, COL12A1, HOXA6, TOM1L1, LARGE2,
HERC4, TNIK, CCDC27, SCRN3, STRA13, LDHA, HTR7, SSMEM1, OSBPL11, SH3BGRL3, LOC102723899, PRDM6, RGS11, TYW5, CHN1, GNG12, SELENOV, PDLIM1, CYB5A, CNRIP1, CAPSL, KCNH7, GUCY1B1, MARCHF11, TENT5D,
MMP16, NR1H4, EVI5, NASP, GPR65, OR6B1, AKAP14, PPM1H, SLC35F5, ATP6V0E2, TMEM114, PGLYRP3, CCL5, SPOCK1, VPS35, TBK1, BTG2, FAT4, SLC6A14, GRK3, ZNF524, SLC43A3, WWOX, ZNF444, UBE2B,
LRRC30, BRME1, MATN2, ARHGAP32, VPS33A, HNRNPAB, ANKFN1, TNFSF4, ZBTB26, SLC44A5, TUBAL3, SPRED1, OR4K2, SMOC2, SERPINA12, SULF2, OTUB2, ITGAD, PHKA2, FXYD5, DENND1A, MMP7, TMEM40, ADAM10, BTAF1,
HUS1B, SLC60A1, RBM45, SYCP3, WDR70, WIPI2, HSPBP1, KCNH3, KNL1, SNW1, SCRT2, CDKL3, PDE8A, PIANP, ETS2, FMN2, TBR1, C8G, C7, LDLRAD3, VPS29, ADCK5, NHP2, SRR, KCNJ3,
DIO3, CDH16, TAF6L, PSMA8, INHBC, MAGOHB, FBXL14, FANCD2, NSD3, TOMM40L, ROGDI, PRKCE, CDH10, MAP2K2, TMEM240, NPC1L1, KRT82, UGT2B17, PCDHGA11, MIXL1, ARHGEF28, PKP4, TOX, ALKBH1, CHAC2,
ABI1, TREM1, CLDN9, PEDS1, SLC5A8, KAT7, OR2T6, CLEC7A, GPAT2, NINJ2, TLE4, SLC39A2, JADE2, TNRC6B, DTNA, NIPAL3, C5orf46, MGA, DUT, MED13L, DUSP6, LDLRAD4, STK32C, C9orf152, ELP5,
KANK3, NDUFAF8, PAMR1, SYT17, AP5B1, MARK3, FGFBP1, KRT36, GRAMD2A, DKK3, UBN1, SARS2, GABRR2, B3GALT2, NFIB, KCNMB4, PDE7A, GDF2, KIF20A, FRMD6, DUSP2, CBL, POLR2F, CYP2C9, SCN2A,
RPRD1A, PRR15L, OR56A4, SNUPN, PRPSAP1, CAP2, EXD2, EXOC3L4, ZNF14, UMODL1, LACTB2, DUSP7, SAPCD2, TMEM64, GPR183, CABIN1, ANKRD39, GALNT9, SMNDC1, NME6, CEP89, QRFPR, SCHIP1, ELOVL7, WNT5A,
LRIT1, FBLN2, OAS2, FSCN2, OR4K1, CSNK1G1, CD2BP2, ADRB1, MPZL3, TBX2, TRAF4, PBK, CIPC, GZMA, MMD, LTK, CALCRL, LMX1B, RDH12, ATP5MK, SHISA5, NSG2, OR8H1, ADAM33, INSC,
SSTR4, SLC11A1, ABI2, ART3, WIF1, FCHO1, RIPOR1, FZD10, KIAA0753, ARPC3, AZIN1, PGAM5, VIPR1, HSH2D, UBQLN4, PHRF1, CES5A, MAPK8IP3, USP46, PTPMT1, SUSD5, CTDSP2, CD48, TEDC1, NR0B2,
CHIT1, RIMS4, GRK5, ANGPTL4, CLEC1A, PTPN21, AFG2A, VPS36, SLC45A2, RANBP9, SYF2, ACOT4, RBFOX2, GNL2, LGSN, HEPHL1, DHFR, SLC30A10, YBX3, ALPK3, IL5, HPRT1, MORN5, FGF4, IDS,
SUB1, HECW2, LIPH, KBTBD12, SPTAN1, RNF138, POT1, GNG4, TPO, LAS1L, TRPM1, SMARCAD1, ADCK1, CHRNE, PTGS1, TAAR6, CCNY, MYL4, UVSSA, KIF21B, UNC93A, SNX10, MAPK12, GNAI1, BPIFA2,
UBR3, LRRC38, SETDB1, ERICH1, WDR17, SPRED3, RAPGEF1, TPPP2, FHL2, KCNT2, CNGA1, PTP4A3, PSME4, CEP170, SHC2, TPD52, HILPDA, SLC22A6, KRT80, GSDMA, MTMR12, CXXC1, IER5L

Low expression (760):
DCPH1, EFCAB9, CFAP276, PFAS, MCAT, GPAM, ZNHIT6, CPB1, SPZ1, MCC, SPAG6, CCDC63, GCNT3, SMO, SDSL, DRAM2, RWDD4, GFRA4, NXN, GRHPR, DNAAF19, CCDC169-SOHLH2, TTC34, GBP7, ARHGAP9,
CAD, CATSPER1, AP5Z1, ADGRG3, SLC7A13, C8B, KANK2, AFP, DPY19L4, DMC1, HECA, GCKR, RGS1, DDX60, POMC, GPLD1, AGMAT, FSHB, ADPGK, GCA, CDKN2D, KRT27, ATP13A4, EPHX3, VSIG8,
IFNG, CITED1, CELSR1, CYTL1, CYSLTR1, SLC39A8, CFAP57, BTD, GGT1, PGBDF, TMEM120B, CROT, MSN, COX6B2, TRIM29, ITGAE, DHRS3, P2RX7, TIE1, LOX, LAMA1, WRN, UBE2I, TSSK3, JPT2,
MTUS1, SPINK5, TKTL2, TMC7, EPPIN-WFDC6, YIPF6, MBNL3, PGD, IL6ST, MACROD1, ARHGAP30, NUAK2, TAT, CTSK, PRR15, CCDC54, SNX31, SDR9C7, ZCWPW2, OPLAH, NEXN, SLC4A2, POU2AF1, SMIM1, SCX,
MAP3K6, SLC35G1, IMPG1, RSPO4, SLC43A1, CARD9, RCAN3, CRIP3, THG1L, MCTS1, SEC16B, LIAS, BLOC1S5, FHDC1, ELOVL5, PPOX, PPM1J, HORMAD2, RHBDF2, TSLIG1, CACHD1, ANTXR1, CARD19, ELOVL2, GRIN2D,
LIMK1, COMMD8, SLC27A2, STAT1, CFAP221, EPHB4, UBE2R2, OR51T1, SMPDL3B, XPO4, FBXO5, PRSS42P, KICS2, EXOSC3, FZD9, CFAP119, TMEM154, DDIAS, WASHC4, MDK, PLSCR5, SMIM19, ABHD3, ZFP92, C11orf65,
OXNAD1, SLC2A5, GRK1, CSRP3, STARD10, FGF1, GUCY2F, FNTB, BIRC7, PATL2, SPAG4, ZNF35, PSKH1, FBN2, NKAPL, ADAP2, RBPMS2, GPSM3, ADCY10, HMG20B, IL33, PRSS41, LAMB2, LY75, EPHA1,
TNNI2, PPP1R14D, TXNRD3, AS3MT, SPRY1, THUMPD2, N4BP2, ORC3, SHCBP1L, HTRA2, LPP, NFKBIB, OR1S1, SLC29A1, LAX1, SPIDR, ANGPTL1, AMPD2, GREB1, C2CD2, MARCHF2, UBE2F, PGM3, ALDH1A1, TRIM28,
NUP37, GPR18, PCIF1, SLAMF6, CLCA1, CCDC137, BCL2L14, HES7, GOSR1, DPF2, KIZ, PTAFR, SLC34A2, LAD1, KRT18, CALML4, NKRF, ALKBH2, KRT8, HES6, AASDH, CD209, KAT2B, BAZ2B, TCIM,
NXPE2, JADE1, EIF4EBP2, ELOVL1, LIF, NR1I3, METTL15, ALX1, SLC16A14, LDOC1, PRICKLE3, NSL1, CTSC, LIPI, AGTR2, GPX1, TIMP4, TSFM, MLXIPL, ITPKB, PROX2, AQP5, KAZALD1, TTLL3, GGH,
GBP4, DPY19L2, ADGRE5, LRRC32, ECI2, IKZF2, ANKS6, GUCA1B, GFI1B, ZUP1, FZD5, RABEP2, TMCC2, EDAR, MRPS35, RAB43, SLC25A20, NUP43, CDH22, S100A9, PNPLA7, CENPQ, ANKRD33, CIAO1, WDR73,
USP54, TAX1BP3, DNAJC3, P2RY1, OFD1, FAM3B, MSL1, PHOX2B, AGA, COL1A1, ST8SIA6, OR52J3, CIDEC, PALM2AKAP2, ROBO4, MAB21L1, POLM, MANSC4, SIGMAR1, BRAT1, OR51E1, SUN5, QPRT, ADGRF3, TAL2,
TIPARP, LRRC69, CCR7, TMT1B, CYSRT1, KIF13B, RHCG, CCR4, PDK3, CD40, ITK, GCK, PRODH2, LRRC34, SLC16A6, DBX1, PRLR, CCL28, RHOD, RAF1, FSD2, PCTP, TMEM208, FKBP7, AP4B1,
HNF1B, SMG9, SYDE1, GTF2A1L, PRDX4, H2AZ2, IGF2BP3, IL13RA2, FDXR, G0S2, PRKD2, ANXA10, PFN3, PKP1, BTLA, ADPRHL1, CSGALNACT2, LIPE, LTBP3, ZNF777, WNT1, PROSER1, HPN, FAM89A, MUC5B,
PRSS58, LGR4, FBXW8, RHOJ, FBN1, CCDC8, PLA2R1, NKIRAS2, ADAMTS14, WDR72, A4GNT, REEP4, SPATA21, TSPAN9, NEU2, FRRS1, CYP2R1, TEKT1, ATG2A, BET1L, TRIM16, NKAIN1, MEX3A, HTR4, RNASEH2C,
BMS1, ENTPD3, RTEL1, RBMS3, IRAG1, FBXO44, CRLF1, POU4F1, DTX3L, TAF13, DACH1, IL20RA, SPRR3, SLCO4A1, NFKBIE, CUBN, APEH, GLDN, LOC100652824, VPS18, PPFIBP2, ACSBG1, IKBKB, ASPH, ATP1B2,
NUDT12, MTF1, RAB3IL1, FBXL9P, BKGD, DNAH9, C2orf68, TFB1M, PTGIR, DIP2C, FOXD3, POPDC2, NAT1, SUCNR1, SEMA3B, SOX21, HK2, UNC119B, HESX1, ARMC7, CALML5, SPATA4, FASTKD4, FGD3, RHOC,
PIDD1, OR13D1, STIL, TASL, NEK3, TRIM25, TLX1, LCP1, MUC20, GDF9, TBX15, GBP6, ZNF358, PYCR3, PPCS, TC2N, UBXN10, TRIM26, CD151, GABPB2, F13A1, CCDC127, INO80D, ZCCHC4, ARTN,
CRTAP, LIM2, PCOLCE2, ZFX, FAM89B, C5AR1, GPHN, CYREN, STAT5B, TRAF3IP2, ETFRF1, PHPT1, C2CD3, H1-6, ITGB3, EARS2, NOL7, SGO1, SOFU1, RNF222, SUSD3, ERI2, GUCA2A, ICAM4, IL1R1,
KIF26B, LIPK, POLL, GALM, PLK1, STAP2, FAM111A, CYP26B1, NYX, ECM2, ZFHX4, C1orf35, CYP26A1, FOLR1, TPD52L3, CLN6, CISD3, SFXN4, FBXO2, VAMP1, OTX2, SSTR5, AIFM2, TMEM190, TEKT4,
PTTG1IP, LEMD2, FN1, CCDC68, BMP15, SLC19A1, STARD9, GSTA3, IL17D, CDKN2AIP, NDUFA1, PLTP, ISOC1, MEGF11, UBE2D2, DCUN1D1, POU2F1, TSHZ1, ARMH4, PARD6A, CLGN, ALS2CL, BMP6, EPHX1, COMMD1,
BLMH, GABRA6, EIF1B, HENMT1, POU2AF2, MYO7A, YWHAZ, MS4A5, LSM6, QTRT2, ZNF8, CDCA5, CEP164, EI24, GMIP, HOXA9, USH1C, BDKRB2, HMX1, HAL, KCTD5, OTOR, LOC100130301, TIPRL, PMEL,
CMTM7, TTC9C, DENND1B, KIF9, ATP7B, MRM1, ACTL9, EML3, CNTD1, TCF19, NIPSNAP3A, WFDC2, SLC35G2, G3BP1, LCAT, HELB, DPM3, PLA2G10, EIF2S3, HGSNAT, TRMT10B, DRAM1, TAAR2, EIF4G2, ZNF566,
SEPHS2, TNNI1, NAGA, PTPRCAP, SPATC1, NKAIN4, SLC7A10, EIF2B3, GRAP, HCN2, DIO1, EDN3, ADIPOR2, TDRD9, CRYBB1, OR51I1, ESRP2, MST1R, NUPR2, IL12RB1, SLC25A45, CDC42EP5, AK8, COX11, TM2D1,
GCGR, INSL5, IGFALS, SLC30A8, NDUFV3, PRSS33, CHRM5, KCNMB3, OLIG3, C11orf97, CCND3, ELF4, CCDC70, RASSF4, RGS16, GTF2H4, IDO1, HMX3, GPC5, PNPLA2, SLC6A9, NAT2, OTUD7B, DQX1, MRPL39,
PRSS36, IQUB, TTC12, NFAM1, GPR33, SLITRK6, SPON2, ACYP2, BPIFC, CDC25A, TKFC, TTLL12, ADAMTSL5, EMILIN3, DCDC2, POSTN, ST6GALNAC1, CA9, MASTL, TAB1, FAM234A, TEX13A, TMEM205, PRR32, ATP2A3,
SHISAL2B, CDYL, TTBK2, SDR16C5, SLC38A12, STEAP1, C8orf82, DUS1L, TAF7L, KIRREL1, BFAR, FAM20A, KCNJ10, SCO1, PTS, RTP4, NHLH2, LPIN3, CRISP2, SNED1, PLA2G4B, TRAF3IP3, FKBP14, KATNA1, ITPR2,
BATF3, TNRC6A, CCT8, PRELID3B, SNX27, FAM161B, ZZEF1, KXD1, FNTA, DENND4C, SLC4A4, SAMD15, TLL1, KIFC1, ABAT, ZNF473, CELA2A, ACKR3, POLRMT, XK, ARRDC2, CCR9, TEKT5, FGD5, RABL2A,
AP5S1, PCDHB16, TRMO, TRIM7, DNAH11, YARS1, ABHD14B, SAMD4A, ACER2, BUB1, NHS, ST6GALNAC4, IL2RA, ITIH2, NACC2, OAS3, FAM199X, ARAP1, H1-2, PEX14, SPEM1, INPP5F, ZDHHC20, AIF1L, PHLDA2,
FOXO4, WWTR1, C5, ALDOC, EFL1, COPRS, RANBP10, ETS1, PARP4, CENPL, COPB2, LAT, CIAO3, TSNAXIP1, KRT13, CAVIN2, SPSB2, PRELP, TTC21A, NID2, CCKAR, RHOG, MEF2B, ATP1A4, ESPNL,
DAP, NAXE, ABRAXAS2, STOML3, ZNF780A, UGT1A3, GPR108, SLC23A1, F9, AP1S2
